Organism: Caenorhabditis elegans
Source: WormEnrichr library Anatomic Associations WormBase 2018
Set type: genes associated with an anatomical structure

Genes (9):
hlh-17, inx-11, inx-13, inx-3, inx-5, nas-11, nhr-57, ptr-10, sng-1

Set: CEPshDR(WBbt:0004927)
